GOBP_REGULATION_OF_PROSTAGLANDIN_SECRETION
Homo sapiens, MSigDB 2026.2.Hs, GO biological process

regulation of prostaglandin secretion

Exact source: GO:0032306

Members (9):
ACSL4 EDN1 IL1B MIF OXT P2RX4 PLA2G10 TNFRSF11A TNFSF11
